Organism: Drosophila melanogaster
Source: Gene Ontology annotations
Aspect: molecular function
Evidence codes: IBA biological aspect of ancestor

Genes annotated directly (2):
- Mkp3 (Mitogen-activated protein kinase phosphatase 3): enables, IBA
- puc (puckered): enables, IBA

GO term: protein tyrosine/threonine phosphatase activity
Catalysis of the reactions: protein threonine phosphate + H2O = protein threonine + phosphate; and protein tyrosine phosphate + H2O = protein tyrosine + phosphate.
Identifier: GO:0008330
Parent terms: is a phosphoprotein phosphatase activity
